microRNA set: NUF2
Species: Homo sapiens
Database: miEAA, miRTarBase mature

microRNAs (3):
hsa-miR-192-5p, hsa-miR-221-3p, hsa-miR-215-5p
